Organism: Homo sapiens
Source: TransmiR v3, ChIP-seq

Level 1: binding at a predicted promoter (179):
hsa-mir-20a, hsa-mir-4746, hsa-mir-760, hsa-mir-1302-10, hsa-mir-30b, hsa-mir-3939, hsa-mir-1179, hsa-mir-30d, hsa-mir-21, hsa-mir-1303, hsa-mir-644a, hsa-mir-3199-1, hsa-mir-6505, hsa-mir-4762, hsa-mir-612, hsa-mir-12127, hsa-mir-6825, hsa-mir-718, hsa-mir-5692c-2, hsa-mir-942, hsa-mir-4508, hsa-mir-4712, hsa-mir-181d, hsa-mir-6853, hsa-mir-3960,
hsa-mir-7976, hsa-mir-129-2, hsa-mir-670, hsa-mir-5699, hsa-mir-6724-3, hsa-mir-6802, hsa-mir-3648-1, hsa-mir-10395, hsa-mir-9-2, hsa-mir-3908, hsa-mir-4673, hsa-mir-3174, hsa-mir-3652, hsa-mir-6884, hsa-mir-3913-2, hsa-mir-12114, hsa-mir-3198-2, hsa-mir-1184-3, hsa-mir-611, hsa-mir-12119, hsa-mir-4753, hsa-mir-1843, hsa-mir-3940, hsa-mir-4466, hsa-mir-19a,
hsa-mir-4296, hsa-mir-4653, hsa-mir-12130, hsa-mir-6756, hsa-mir-12135, hsa-mir-6804, hsa-mir-3128, hsa-mir-1915, hsa-mir-7107, hsa-mir-454, hsa-mir-4737, hsa-mir-1302-3, hsa-mir-4520-2, hsa-mir-4754, hsa-mir-486-1, hsa-mir-19b-1, hsa-mir-4734, hsa-mir-338, hsa-mir-4674, hsa-mir-6786, hsa-mir-17, hsa-mir-128-1, hsa-mir-22, hsa-mir-548aq, hsa-mir-6742,
hsa-mir-12129, hsa-mir-5787, hsa-mir-12122, hsa-mir-6129, hsa-mir-6885, hsa-mir-10396a, hsa-mir-219a-1, hsa-mir-4440, hsa-mir-3183, hsa-mir-6879, hsa-mir-548f-3, hsa-mir-4667, hsa-mir-6795, hsa-mir-7108, hsa-mir-1302-9, hsa-mir-636, hsa-mir-1282, hsa-mir-3153, hsa-mir-3921, hsa-mir-3714, hsa-mir-3677, hsa-mir-3176, hsa-mir-616, hsa-mir-3648-2, hsa-mir-4442,
hsa-mir-3199-2, hsa-mir-3658, hsa-mir-629, hsa-mir-12136, hsa-mir-6859-2, hsa-mir-940, hsa-mir-33a, hsa-mir-1250, hsa-mir-564, hsa-mir-1234, hsa-mir-4757, hsa-mir-3913-1, hsa-mir-1302-2, hsa-mir-3188, hsa-mir-6880, hsa-mir-626, hsa-mir-3135a, hsa-mir-181c, hsa-mir-6764, hsa-mir-1538, hsa-mir-6073, hsa-mir-8089, hsa-mir-6736, hsa-mir-761, hsa-mir-5584,
hsa-mir-6892, hsa-mir-10525, hsa-mir-6719, hsa-mir-6724-1, hsa-mir-3132, hsa-mir-146b, hsa-mir-1244-1, hsa-mir-7-2, hsa-mir-3928, hsa-mir-1184-2, hsa-mir-425, hsa-mir-5188, hsa-mir-4530, hsa-mir-613, hsa-mir-4522, hsa-mir-5693, hsa-mir-4779, hsa-mir-657, hsa-mir-3941, hsa-mir-3610, hsa-mir-191, hsa-mir-658, hsa-mir-10397, hsa-mir-99b, hsa-mir-593,
hsa-let-7e, hsa-mir-6835, hsa-mir-4657, hsa-mir-3661, hsa-mir-6757, hsa-mir-6803, hsa-mir-1301, hsa-mir-5587, hsa-mir-4441, hsa-mir-6813, hsa-mir-12132, hsa-mir-7112, hsa-mir-4787, hsa-mir-6790, hsa-mir-92a-1, hsa-mir-34a, hsa-mir-4641, hsa-mir-9851, hsa-mir-6529, hsa-mir-2467, hsa-mir-1296, hsa-mir-125a, hsa-mir-10401, hsa-mir-301a, hsa-mir-18a,
hsa-mir-2861, hsa-mir-10394, hsa-mir-4681, hsa-mir-3649

Level 2: binding at a promoter supported by high-throughput data (251):
hsa-mir-664b, hsa-mir-1304, hsa-mir-943, hsa-mir-548au, hsa-mir-3607, hsa-mir-4700, hsa-mir-5009, hsa-mir-2909, hsa-mir-4295, hsa-mir-16-2, hsa-mir-6878, hsa-mir-26b, hsa-mir-632, hsa-mir-6816, hsa-mir-1285-1, hsa-mir-4733, hsa-mir-6894, hsa-mir-1302-11, hsa-mir-365b, hsa-mir-3184, hsa-mir-6859-3, hsa-mir-5010, hsa-mir-7851, hsa-mir-630, hsa-mir-5088,
hsa-mir-503, hsa-mir-3944, hsa-mir-130a, hsa-mir-3666, hsa-mir-497, hsa-mir-1180, hsa-mir-1248, hsa-mir-15b, hsa-mir-7106, hsa-mir-4771-2, hsa-mir-4804, hsa-mir-4738, hsa-mir-3121, hsa-mir-26a-2, hsa-mir-1291, hsa-mir-6070, hsa-mir-5096, hsa-mir-16-1, hsa-mir-6865, hsa-mir-555, hsa-mir-4664, hsa-mir-8073, hsa-mir-3611, hsa-mir-598, hsa-mir-29b-2,
hsa-mir-671, hsa-mir-4448, hsa-mir-597, hsa-mir-6797, hsa-mir-4706, hsa-mir-4504, hsa-mir-140, hsa-mir-6740, hsa-mir-7114, hsa-mir-5001, hsa-mir-586, hsa-mir-195, hsa-let-7d, hsa-mir-1293, hsa-mir-4422, hsa-mir-4784, hsa-let-7i, hsa-mir-93, hsa-mir-3116-1, hsa-mir-6766, hsa-mir-641, hsa-mir-3115, hsa-mir-5090, hsa-mir-6837, hsa-mir-3618,
hsa-mir-589, hsa-mir-4761, hsa-mir-4676, hsa-mir-6895, hsa-mir-765, hsa-mir-3942, hsa-mir-450b, hsa-mir-340, hsa-mir-4725, hsa-mir-4701, hsa-mir-4677, hsa-let-7g, hsa-mir-5089, hsa-mir-553, hsa-mir-3191, hsa-mir-1271, hsa-mir-6759, hsa-mir-1306, hsa-mir-6785, hsa-mir-4745, hsa-mir-542, hsa-mir-6079, hsa-let-7a-1, hsa-mir-1238, hsa-mir-6506,
hsa-mir-4515, hsa-mir-6769a, hsa-mir-1278, hsa-mir-4467, hsa-mir-548at, hsa-mir-4498, hsa-mir-659, hsa-mir-607, hsa-mir-5094, hsa-mir-579, hsa-mir-3613, hsa-mir-4458, hsa-mir-186, hsa-mir-25, hsa-mir-1229, hsa-mir-6849, hsa-mir-3130-2, hsa-mir-1254-1, hsa-mir-3657, hsa-mir-4747, hsa-mir-4749, hsa-mir-8077, hsa-mir-7150, hsa-mir-1266, hsa-mir-3609,
hsa-mir-106b, hsa-mir-6783, hsa-mir-624, hsa-mir-4751, hsa-mir-200c, hsa-mir-5000, hsa-mir-30e, hsa-mir-623, hsa-mir-8055, hsa-mir-29c, hsa-mir-6133, hsa-mir-103a-1, hsa-mir-1288, hsa-mir-1914, hsa-mir-621, hsa-mir-5697, hsa-mir-6840, hsa-mir-7974, hsa-mir-6832, hsa-mir-6839, hsa-mir-4503, hsa-mir-4659a, hsa-mir-6789, hsa-mir-1227, hsa-mir-5006,
hsa-mir-6741, hsa-mir-601, hsa-mir-4485, hsa-mir-4793, hsa-mir-196a-1, hsa-mir-30c-1, hsa-mir-6852, hsa-mir-3936, hsa-mir-5187, hsa-mir-7161, hsa-mir-3654, hsa-mir-558, hsa-mir-6739, hsa-mir-141, hsa-mir-6801, hsa-mir-548d-1, hsa-mir-4444-1, hsa-mir-591, hsa-mir-548aw, hsa-mir-548bb, hsa-mir-7111, hsa-mir-744, hsa-mir-5004, hsa-mir-562, hsa-mir-107,
hsa-mir-6781, hsa-mir-103a-2, hsa-mir-3173, hsa-mir-5572, hsa-mir-6864, hsa-mir-3157, hsa-mir-148a, hsa-mir-1292, hsa-mir-548am, hsa-mir-3680-1, hsa-mir-1281, hsa-mir-544b, hsa-mir-7-1, hsa-mir-6877, hsa-mir-499a, hsa-mir-10b, hsa-mir-576, hsa-mir-4726, hsa-mir-193a, hsa-mir-3150a, hsa-mir-5581, hsa-mir-4723, hsa-mir-6882, hsa-mir-15a, hsa-let-7f-1,
hsa-mir-4685, hsa-mir-6501, hsa-mir-3680-2, hsa-mir-939, hsa-mir-4742, hsa-mir-548ar, hsa-mir-6850, hsa-mir-6747, hsa-mir-1226, hsa-mir-6866, hsa-mir-1255b-2, hsa-mir-590, hsa-mir-4438, hsa-mir-320b-2, hsa-mir-6889, hsa-mir-484, hsa-mir-3620, hsa-mir-4523, hsa-mir-647, hsa-mir-6728, hsa-mir-6868, hsa-mir-6857, hsa-mir-3064, hsa-mir-6516, hsa-mir-559,
hsa-mir-450a-1, hsa-mir-3912, hsa-mir-8075, hsa-mir-1909, hsa-mir-6859-1, hsa-mir-5582, hsa-mir-4637, hsa-mir-6512, hsa-mir-4292, hsa-mir-1273c, hsa-mir-643, hsa-mir-6821, hsa-mir-4802, hsa-mir-450a-2, hsa-mir-4727, hsa-mir-5047, hsa-mir-423, hsa-mir-1825, hsa-mir-3198-1, hsa-mir-6132, hsa-mir-548s, hsa-mir-4647, hsa-mir-2277, hsa-mir-762, hsa-mir-148b,
hsa-mir-424

Transcription factor: NUTM1 (NUT midline carcinoma family member 1)
